Organism: Rattus norvegicus
Source: Rat Genome Database disease ontology annotations
Evidence codes: ISO sequence orthology

Genes annotated directly (1):
- Gbe1 (1,4-alpha-glucan branching enzyme 1): ISO from ClinVar PMID:14755501

Disease: GSD IV, Classic Hepatic
Identifier: DOID:9000820
Parent terms: is a glycogen storage disease IV
